frontonasal prominence hypoplasia
Mus musculus, Mouse Genome Informatics, Mammalian Phenotype annotations of single-gene genotypes

decrease in the number of normal cells in normal arrangement in the frontonasal prominence, typically resulting in decreased size

Identifier: MP:0030250
Synonyms: hypoplastic forebrain process; hypoplastic forebrain prominence; hypoplastic frontonasal mass; hypoplastic frontonasal process; hypoplastic frontonasal prominence
Parent terms: is a small frontonasal prominence

Genes whose perturbation gives this phenotype (3):
- Dlx5 (distal-less homeobox 5): Dlx5<tm1Jlr>/Dlx5<tm1Jlr> PMID:10433912
- Rdh10 (retinol dehydrogenase 10 (all-trans)): Rdh10<trex>/Rdh10<trex> PMID:21305688
- Tcof1 (treacle ribosome biogenesis factor 1): Tcof1<tm1Mjd>/Tcof1<+> PMID:10888597
